Gene list: outer SZ in dorsomedial parietal cortex (area 7m)
Species: Homo sapiens
Database: Harmonizome dataset Allen Brain Atlas Prenatal Human Brain Tissue Gene Expression Profiles
Set type: tissue
Association: gene-tissue associations by differential expression of gene across tissues
Measurement: gene expression by microarray

High expression (917):
HDAC3, IL6, ZNF526, CDK5RAP2, DNAJA3, HAUS5, WDFY3-AS2, SEC23B, SERINC2, DUS3L, TRIP13, PPP1CA, GNPDA1, PON1, MYEF2, IRF3, ACAD10, SLC4A8, CCNF, DVL3, RPN2, SLCO1C1, XRCC6P5, JRKL, RBL1,
RPA1, MAPRE1, ALG8, TADA2A, DENND6A, CSTF2, NCAPD3, RCC1L, SPOUT1, PAAF1, BPIFB2, RFC2, LOC401127, NONO, CPA3, NOSTRIN, DPF2, HNRNPD, LPCAT3, GINS3, DHTKD1, UBE4B, COMMD4, ZNF207, LINC01096,
KNSTRN, NELFCD, MCM7, VENTX, RNASEH2A, TRIOBP, SEPTIN9, SMIM7, WDR5, UBE3B, LOC81691, DHX9, CTBP1-DT, ARAF, MAPK1, PREX2, KDM1A, CWF19L1, FBLN1, NRG1, PAQR8, CHD4, DDX39A, GPATCH2L, FUBP3,
LIG1, SGCB, ITGB5, ZNF257, HEATR6, FUS, WFDC13, KIF20A, TPX2, GPX3, MYBL2, ATPAF2, MCM2, TOP1MT, TCTN3, PACSIN3, LGALS3BP, GPR179, HOXA6, SSRP1, PCDHB5, THSD1, PCDHB16, ELAVL1, HUNK,
KPNA2, STOM, ITPRID1, PHKA1, TTLL4, ORC1, SOAT1, HMGB3P6, CPSF1, TGFB1I1, THOC6, LINC00301, NCBP2, RECQL4, CBR3, PGGT1B, HMCES, CDCA5, GSTM5, CRKL, PM20D1, AURKA, NIT1, DRG2, USP39,
GLA, HGF, XRCC6, CPXM1, CLMB, COMT, SERPING1, LOC643441, SACK1D, COG2, ACE2, SDCBP, ROBO2, LRRC57, SPINK4, CDC25B, NCAM1, FGFRL1, SLC25A18, ZNF557, PHLPP1, H2AX, LOC389842, NRM, RMI2,
MIR924HG, CPT1A, MDC1, OR52B4, OPN1LW, FBN2, NUBP1, PRAMEF1, PANX1, INSM1, FOXRED1, CEP41, RPA2, ACSBG1, FCGBP, ZBED2, CLCC1, PARP1, SRRT, DUSP14, CTDSP2, F3, MS4A13, KCNJ10, GTF2I,
SCRN1, DCAF7, EVC2, ELAPOR1, SRSF9, P4HB, HAUS8, PSEN1, GINS2, DELE1, PLP2, PREX1, HMGB3P30, MAPK1IP1L, CLK3, SLC35B2, CTNNA1, PITPNC1, ABHD16A, SCAMP2, CDK2, IGSF9, POC1A, SPANXN5, PDCD6IP,
POLR2C, LUC7L2, RHOA, ARHGAP17, MID1IP1, IDH2, ASCC2, AURKB, PCNA, CTBP2P5, DDX11, TRIP10, PLXNB1, PRPF38A, DDAH2, GCDH, NCAPD2, RAD51, MKI67, COL6A2, PCGF2, KIF19, CLDN25, PLIN2, PLAGL1,
HCCS, VAV2, TARDBP, MPV17, PDPN, UHRF1, WRAP73, HMGB3P27, CDC20, SOX11, CHAF1B, BRD1, ADAT3, LUZP4, CTBP2P4, NRAP, SPRY2, NEIL3, RRS1, TMCO6, XRCC5, LOC727803, PRPF31, POTEM, SEL1L3,
KIF22, SNRPA, PCNX4, PLK1, KIAA1755, LRRC19, MEPCE, FAM225A, MAST4, MOXD1, KRTAP22-1, AAR2, RNF26, TCF19, TNIP2, TEX36-AS1, LGALS3, SLC20A1, KANSL3, KIFBP, RNF135, LOC441722, DECR1, BRS3, REEP4,
MMP19, PAK2, NUP210, FNTB, LOC286359, STK17A, DNAJC9, RCC2, RFC3, MCM6, BMPR1A, PKN3, GTF2IRD2P1, GADD45A, CCNJ, CDCA3, PPP1R15A, LOC51145, CCNB1, FAM111A, EBF2, LRRC42, SPAG5, DDX47, COL9A2,
WDR72, TP53, RRM2, C1orf226, NDE1, STAT5B, NOBOX, EMP2, LOC389831, C8orf33, DUS2, PSMD11, ACTMAP, CZIB, ZSCAN22, HLA-DQA2, SDR39U1, TTYH2, ZBED1, MPDU1, NEUROG1, SNRNP200, HNRNPAB, EVA1C, ORC6,
TJP2, PHYHD1, PPP1R17, NUDT5, SARS2, GABPA, FLNA, OR4D5, CDC25C, SLC37A4, NEK9, DAG1, PIM1, HMGB3P22, TRA2B, PHLDA1, CDCA8, DARS2, XRCC1, MIER3, TCIM, WDR4, PRPF19, RAD54L, RUFY1,
HAUS7, C18orf54, POTEKP, TKTL1, DCPS, GTF3C1, SORD, HMGB3P1, CENPO, CCND3, CKAP2, MYO10, S1PR3, FHL1, TOP2A, GBP1, CCER2, NCAPG2, OR5AC2, PPIF, AXL, FHOD3, ZW10, PKMYT1, MKS1,
MSTO1, SLC2A10, UBE2T, SF3A1, CARHSP1, RUMY4, DDX60L, NFATC3, AS3MT, LMNB2, OR11H1, CDC34, FAHD2B, SLC44A2, FABP12, SLC25A20, RLBP1, LOC100132831, MCM3, CTSD, SLC1A5, LDLR, P3H4, LRP10, RBMXL3,
DHFR, RTL1, C7orf33, BIN3, SSX2B, PIMREG, CPN2, MGC70870, JUND, NUP133, ORAI1, CENPA, TACC3, KDELR2, FANCD2, KBTBD12, HMGN2P15, HMGN2P46, POLA2, CKB, DMRTB1, EME1, PENK, KIFC1, CENPH,
PLK4, CKAP5, CERS5, SPC24, ACAA2, PLCE1, GINS4, ABCA8, NUDT1, DSN1, FAS, CCND2, LOC389895, EDARADD, IST1, ANKHD1, MYO9B, PSAT1, STAT3, ARPIN, GPR137B, SFRP1, IVD, SEMA4C, SNX5,
SUV39H2, URB2, SMG9, PRC1, TMEM248, NCAPH, CUX1, CPAP, CDR1, PHGDH, DPH6, BCL2L14, PMPCA, TTF2, HMGCL, BUB3, LOC440292, CDON, EIF4A3, ZNF195, HSPA4, PTTG3P, TYMS, PAXIP1, TRIP12,
CASQ1, MTHFD1, CPSF3, CPT2, ADSL, PRDX1, KHNYN, ABHD3, EMP3, ASL, KLHL27, ADAM15, SLC39A11, TK1, DCANP1, LYN, FYN, SLC28A3, STGC3, CHTOP, BTBD17, MOB1A, ANG, RAB8A, RPP14,
SNX33, AIF1L, NUSAP1, RTL8A, LIFR, CCNA2, SYPL1, CENPE, GMPS, UQCRC1, CENPM, SHMT1, CDX4, PAICS, MYO6, ZSCAN12P1, FAHD2A, C5orf34, UBE2I, TMEM179B, EXO1, CHST14, CTTN, PRMT5, FZD8,
UNC13B, DDIAS, GPT2, ELOVL2, EIF2AK3, HMGB3P24, MSI1, MYL10, MELK, FOLH1B, BUB1B, NHERF1, CACNA2D1, ECI2, TIMELESS, PSMC3IP, TTK, NID1, CDK1, ZBTB25, PIM3, KMT5C, PEA15, PDE9A, PDIA4,
RALY, TRIM21, CISH, ADCY7, NEMP1, INPP5B, PTTG2, STIL, POLD1, OPLAH, HLA-H, NXN, SNX1, LOC100131582, ESPL1, SYT11, CARMIL1, ARHGAP19, PTTG1, NCSTN, NEDD4L, RNH1, CSTF1, BCKDHA, FEN1,
AAAS, DCTN5, SALL3, SRR, PRR5L, CIP2A, EIF3G, PMF1, SMC4, OGFOD3, MFAP1, FBXO5, ACSS2, RRP1B, ADH4, ASF1B, CDC25A, PTPRZ1, RNASE2, CYBC1, UBE2S, OVCH1, CKAP2L, SIK2, FEM1C,
HMGB3, KIF4A, GABARAP, BMP7, AKR7A2, HIPK3, TIMM10B, NOM1, TROAP, CENPF, EIF2AK1, RAB34, MLH1, GNAI2, MYT1, TNC, STAMBP, CDK4, CENPV, E2F1, ZC3HAV1, ELOVL1, POLR2D, LOC148709, OR4F3,
APOBEC2, CPNE1, TLCD3A, DNMT1, HMG20B, IL36A, DTYMK, INCENP, TMEM207, PSME1, AKAP8, ARAP3, PATZ1, PDLIM1, PRELID3B, MCM4, GCG, POLG, ZFPL1, MED14, AKT1S1, H6PD, PI4K2B, CSNK2B, PLIN3,
PLXNB2, PTX3, RNF17, HNRNPKP3, STAM, DFFA, RBBP9, SERPINH1, WSCD1, RBMX, IMPA2, LHX2, CNMD, RHOJ, NASP, LOC653653, CHAF1A, SNRPA1, PLA2G3, GPC1, MYADML, DDX23, DPYSL4, NSRP1, LOC100130331,
FABP5, XRCC2, PRXL2A, NFKBIB, ZMYM5, EIF2B1, DIABLO, FBXO17, TWSG1, GOLPH3, CPNE3, OR51G1, UBE2CP4, ECT2, HES6, DPAGT1, HNRNPK, UTP11, SOX3, CAT, LINC00907, CDC45, PHF19, HMGN2, CEP131,
DDX27, CCR3, OTOS, APOM, CCDC121, EMX2OS, POLE2, UCKL1, EIF3F, SRC, CLK2P1, PCDHB9, HOPX, MIR1915HG, SLC25A38, HADHB, IP6K1, THOP1, PER3, PCBP2, SHCBP1, PRKD2, ITGAV, SHMT2, LOC100418883,
TTI1, KLF3, GUSB, NEK2, DNAAF5, ARHGEF40, HDAC1, SEPHS1P4, VIM, RAB21, DDB1, SNX17, NR2E1, HNRNPA1P60, HNRNPA1P12, FOLH1, LRP8, STYXL1, SLC38A2, FMN1, LOC442113, ZSCAN5B, H1-0, CALCOCO2, CAD,
POMT2, CCNB2, UPF3A, PIGS, RACGAP1, CTR9, ACTR5, KRT7, APPL2, OR4F21, RAD54B, CLK2, MCM9, OR13J1, PARPBP, SLC1A2, MFAP2, AGO1, TSBP1, MLC1, TWNK, PSMB11, VKORC1, RAVER2, H3Y1,
EPHB2, CENPL, KNTC1, RFXANK, SCRIB, SOX8, ACTBL2, S100A14, KIF2C, PABPC1L, HADH, SHROOM3, BBS2, ARSH, SCUBE1, SCARB2, SOCS4, PPP4R1, SAMD4A, STX10, PFAS, TUBBP6, TEX26, COX15, ZHX3,
SLC7A3, CYREN, MCM5, GOLM1, EZH2, WIPF3, LMNB1, LTA4H, RBM17, MEX3C, HSPA1B, FOXN4, PC, SNAPC3, CHMP4A, ZNF695, TXK, JMJD6, SRP68, CEP128, TRMT112P6, ADD1, CA12, OR8B8, DNAJB1,
HROB, AK2, LPXN, RFX4, PSMC3, SGPL1, GRTP1, TEX101, RAB3GAP2, MED27, FANCI, NELFE, GDF3, HEG1, TEDC2, CD9, TMEM185B, TRMT5, STOML2, DIDO1, SNAP23, SEPHS1, CDT1, CYP2J2, LAMA1,
WDR45B, SAPCD2, REC8, KNL1, VSX1, FAM111B, RBM7, ARHGEF16, ITGA2, ARHGEF6, CHRDL1, FAM107A, E2F5, AP3M1, RNF114, LTBP1, TDP1, XRRA1, RECK, CD59, AKR7A3, FABP5P3, LRRC45, WDFY2, KIF23,
NECTIN2, FZD2, CEACAM20, LOC283588, KIF18A, DNA2, DHX35, ACP2, ARHGEF19, KIF15, IMPDH2, HSDL2, NOTCH2NLA, COPZ1, RHPN2, CENPI, MTMR8, POLA1, SKA3, HNRNPH3, OR1D5, CCDC9B, SLC27A1, NUF2, PIH1D1,
CHEK1, KLC1, TUBAL3, ZCCHC4, TNFRSF9, LSM14A, OGFR, ATP11B, JAM2, PTGER4P2-CDK2AP2P2, ACCSL, XPOT, SPATA24, FGFBP3, DEPDC1B, SLC7A10, KIF11

Low expression (664):
NAPG, DIRAS3, ATP5IF1, SLC2A13, UBE2Z, FAM229B, ATP5MG, DYNLT2B, HLA-DQB2, SLC22A15, ATP5MK, MIF, PCDH1, CAMK1G, ZNF789, TENM3, PLPP7, COX6C, C1orf52, NDUFAF4, TCEAL8, KRT86, NDUFB1, ABCA5, GDF7,
SLC25A27, DZANK1, HCG18, PSMG4, EPHA1, RIMS2, SLC30A10, TXN, TAFA2, LYST, RFPL1, NECTIN3, TMEM74B, UBFD1, SCN9A, PRKCI, CCDC148, ACAP1, TRPM3, CFAP36, DNAJB14, TRIM71, NTRK2, FRMPD3, DPY19L2P3,
LRFN5, MST1P2, COXFA4, SLIRP, TMED8, COX7A2, RALGAPA1, DNAJC30, PALM2AKAP2, CNOT6L, CSMD3, ZNF157, FAM169A, ARHGAP20, URB1, MEF2A, RSPH4A, TMEM64, BOLA3, TRPC4, ZNF271P, RNF215, CELF5, CABIN1, F8,
VWC2, PPP3CA-DT, SPATA32, COX7B, MEG3, PLA2G10, SRP19, DNAJC3-DT, KSR2, SPOCK3, TBCA, FBXO44, CALML6, SUB1, PPP1R2, FAM133A, CCDC170, ARMCX5, VSTM2A, HRH2, MUC3B, SHISA9, GPLD1, NRG3, CEP290,
CWC15, CACNG8, DHX29, CDKL2, ARLN, SLC16A7, MYLIP, FAM216A, FAM135B, WTIP, LRRC73, WSCD2, RNF216P1, CIMAP1D, ATP5F1E, CACNA1C, UBL3, TBC1D32, MAP9, STAU2, ANKRD45, CAMLG, LOC100130100, SSTR1, LGI4,
PFDN2, AMD1, SAMD3, LGI2, LYPD8, ATG9B, FGF7P6, GRK3, NDUFA5, MRPL42P5, LAMB3, UQCRQ, UNC80, ICAM5, NDUFAF2, BEX5, UQCRH, DACT3, SYTL2, ALKBH7, RERG, KCNJ16, CELF6, TRPM2, AP3S1,
CACNA2D3, CACNA1G, SAMD5, MRPS33, TMEM17, SPIN2A, RALA, UQCC5, MPP7, TAX1BP1, PKIA, GRM1, CALN1, NUDT2, LETR1, ATXN1, DICER1-AS1, SPRN, NDUFA1, RWDD3, C2CD4C, GALNT1, COMMD6, MRPS21, MMGT1,
PCP4L1, MICU3, OLFM3, LRRC3, FBXO15, LPCAT2, RIPPLY2, AAGAB, SMIM11, PIGZ, ANKRD34A, TRIM52, PTBP3, LRRC56, ESRRG, EID1, UQCC6, OR13C8, KGD4, SDS, ANKRD20A11P, COX20, AGTPBP1, RASAL2, GAS7,
EMB, GABRA2, TM6SF1, RSPO2, RUFY2, PRICKLE2, OGDHL, LOC653513, RAB22A, COX7C, EXOC6, C12orf76, TP53AIP1, COPS9, FGF14, RUBCNL, BMS1P12, KLHL13, KCNC2, HSPA12A, PRKAA2, UGCG, OCA2, CFAP100, GABRA1,
MSANTD1, KCNB1, JAZF1, GDF10, TMEM191A, SPIN2B, KCNJ12, KCNAB1, MAFK, LUZP2, CYSRT1, EFCAB5, TNFAIP2, MGC16025, RESP18, TRAPPC5, ATG5, ATP2B1, NXPH1, TMEM132E, PTPRR, CCDC122, LOC400684, NCOA7, ABCA17P,
PPEF1, CIMIP7, CREG1, NKAPD1, USP15, STXBP5L, TENM2, GLIS2, SRSF12, PAK6, AMHR2, ZDHHC21, RUNX3, CLUL1, TAC1, ZDHHC23, FBXO25, PRH1, RGS4, CELF4, IFFO2, ZCCHC17, KIRREL3, IQCK, ARPC2,
PCDH19, MORN2, FNDC5, GPR155, LGI1, NKAPL, ZDHHC24, RAB24, MDGA2, SELENOM, ROPN1L, NEK10, CRLF1, SPRYD4, ANKRD28, FGD3, CNTN1, SLITRK3, CPNE8, ANKRD24, CRYBG2, CDKL3, ANKRD12, SLC2A11, WDR44,
DUSP3, TRAM1L1, CHURC1, ZNF541, ETV2, LOC100132261, NME7, DMRTC2, PPM1N, PRORSD1P, LYRM2, MYO15B, IFT20, PPM1J, POMC, DUSP5, CAMTA2, GPR22, KCTD12, ZNF415, SLC22A3, ZNF484, BAIAP3, TMEM126A, COX6A1,
NUPR2, NOXO1, PRMT8, NRN1L, RFPL3S, RASL11A, BEND6, NLGN3, KIF9, KIF6, S100P, SMIM10L2B, OTUD6A, CAMSAP2, CCDC85A, ENTREP2, CFD, CDHR2, PAK1IP1, AVL9, UBE2E2, LRIF1, WHAMM, MAGI1, FAM174A,
SLC27A2, ST20, HTR2C, ITIH3, ZNF365, PPP3CA, XXYLT1, TMEFF2, LOC729732, RCAN2, SMIM8, ANKRD30BL, ZNF436, FRAS1, CCDC178, OSTM1, CENPBD2P, PTPA, KNG1, TDRD7, CFAP206, RELB, SGSM1, PACSIN1, DIS3L,
ATRNL1, LINC01556, ADIRF, ADAMTS7P3, NBL1, CACNG2, ATG16L2, PFDN1, STRA13, PPM1K, SEC11C, CFAP92, SLC46A3, CALY, GRIA4, PGM2L1, ACSM1, TNMD, NECAB1, WNT10B, ZFP69, CSDE1, FOXD4L3, CDKN1C, AARSD1,
MAGEH1, CDK14, NDUFB6, SHANK3, NAP1L3, ALKAL2, RPS6KA4, MAPDA, PLD6, PEDS1, TYW5, ATP5MC1, ADAM19, MTMR2, SYNDIG1L, RASGEF1A, CALHM3, TSPAN2, LOC100289350, ITPK1, RAB3A, PCSK2, HLA-DRB5, CAMK2D, BCAT1,
LOC100287825, CIDEB, MRPL40, FRY, EFNA5, TNNC2, PARM1, KCNIP4, ZNF473CR, SNORC, PABPC1L2A, LINC00654, RAB3IP, SYNPR, SMIM29, CHST5, PDCD5, ITIH6, GPRASP2, GLS2, SUSD4, B3GALT4, ANKRD13D, LMNTD2, DGKZ,
KCNK3, SLC29A3, FBXL22, LINC01140, DZIP3, GPR75, RADIL, METTL24, SLC27A5, LINC00622, FERRY3, CHMP5, CADPS, CRISP2, LOC644189, DOCK9, EGFL7, PLCXD3, TMEM200A, VLDLR-AS1, MIR137HG, SLC25A31, MTHFD1L, SLC43A1, ANHX,
LOC388882, C1QTNF4, SPATA33, HEATR4, HTR5A, BOK, ANKRD20A5P, USP33, DRC1, FBXO2, MAB21L1, MCTS1, PDYN, PDE4DIP, RGS7BP, CD6, ZC3H12B, BLCAP, CEP19, NUCB2, FGF12, ZNF837, SULT1A4, ODF2L, IFITM10,
YIF1B, TSHZ2, KCNH3, MGC45800, HCN1, RIC3, MARCHF11, TLCD4, IFIT5, EFNA3, STAT4, ARMC2, WNT2B, B3GALNT1, GPATCH11, BNIP3, KCNQ5, SGIP1, UQCR11, LOC440934, ABLIM1, SLC25A5-AS1, LCTL, LOC100131471, NETO1,
SLITRK1, TSLIG2, NRXN3, DST, PCDH7, HCAR3, SIAE, SMKR1, LOC100287525, FBXO9, CCDC181, JMJD7-PLA2G4B, IGFBP6, PRDM12, MIGA1, NDUFS5, NPEPPS, DGKI, TGFA, LOC100128816, ATP5MJ, DDN, NPBWR1, TPO, DNAH5,
ORC4, KCTD4, MST1, PCP4, PNCK, GRIN3A, NORAD, ANKRD20A8P, TMCC1, TMEM125, PPP1R11, NDUFAB1, ZBTB21, ABHD14A, RAB14, CHD5, GALNT11, RYR3, ACSL4, CYB561, TPD52, LOC400590, LOC400553, RAPSN, PIAS2,
XKR4, MAL2, LEFTY1, ARL3, SLC35E3, RPH3A, MRTFB, CDC40, MSL3, LORICRIN, CTXN2, HSD11B1, CHRM3, TRIM2, MTSS1, KDF1, SLIT3, COX5B, PTS, CCL3L1, C2orf80, MCRIP2, STYK1, RAB3C, CCDC184,
SLC25A41, RHOF, DENND10, KRT28, PIP4P2, ADAM11, TMEM160, ZCCHC12, RAX, STK32B, PREPL, LOC729887, TUBA1B, LINGO2, KLHL1, PPFIA4, PABPC1L2B, ATXN7L3, HPGD, MZF1, RAB27B, RTN4, KRTDAP, TENT4B, TMEM242,
MTLN, DEMA1, GUCY2D, ARHGEF4, REG3G, ZNF148, MRAP, SLC8A1, AFTPH, UQCRFS1, ANAPC13, SIAH3, RET, GFM2, LOC441052, DNAH17, MESP1, MICALL2, NDUFAF5, GUCY1A1, DIPK1A, TCHH, OPRK1, GJD3, GRIN1,
ARMC10P1, CETN4P, ADCY8, CCNQ, NBEA, NAV3, MRPL34, MEAF6, ZUP1, RAB9B, LILRA3, IRX3, DSTN, C22orf31
